Organism: Canis lupus familiaris
Source: Gene Ontology annotations
Aspect: biological process
Evidence codes: IBA biological aspect of ancestor; IEA electronic annotation

Genes annotated directly (4):
- CDS1 (CDP-diacylglycerol synthase 1): involved in, IBA; IEA
- CDS2 (CDP-diacylglycerol synthase 2): involved in, IBA; IEA
- FITM1 (fat storage inducing transmembrane protein 1): involved in, IBA; IEA
- FITM2 (fat storage inducing transmembrane protein 2): involved in, IBA

Genes annotated directly: involved in, IEA (7):
SMIM22, MOSPD2, AUP1, ZFYVE1, SQLE, PISD, BSCL2

GO term: lipid droplet formation
A process that results in the assembly, arrangement of constituent parts of a lipid droplet.
Identifier: GO:0140042
Synonyms: adiposome formation; lipid body formation; lipid particle formation
Parent terms: is a lipid droplet organization; is a membraneless organelle assembly; part of lipid storage
